Organism: Homo sapiens
Source: Harmonizome dataset DisGeNET Gene-Disease Associations
Set type: disease
Association: gene-disease associations curated from genetic association studies
Measurement: genetic association by data aggregation from genome-wide association and other genetic association studies

Genes (7):
- AGXT (alanine--glyoxylate aminotransferase)
- CRP (C-reactive protein)
- GNAS (GNAS complex locus)
- IL1A (interleukin 1 alpha)
- IL1B (interleukin 1 beta)
- LBR (lamin B receptor)
- SS18L1 (SS18L1 subunit of BAF chromatin remodeling complex)

Gene list: Calcinosis Cutis
Link: https://www.disgenet.org/browser/0/1/0/C0006664
